# hereditary spastic paraplegia 74

Organism: Homo sapiens
Source: Rat Genome Database disease ontology annotations
Evidence codes: IAGP association of genotype and phenotype

A hereditary spastic paraplegia that has material basis in mutation in the IBA57 gene on chromosome 1q42.

Genes annotated directly (1):
- IBA57 (iron-sulfur cluster assembly factor IBA57): IAGP from OMIM; IAGP from ClinVar PMID:16199547; IAGP from ClinVar PMID:17576681; 5 more

Identifier: DOID:0110819
Synonyms: autosomal recessive spastic paraplegia 74; SPG74
Parent terms: is a autosomal recessive disease; is a hereditary spastic paraplegia
